Gene list: methyl salicylate
Species: Homo sapiens
Database: Harmonizome dataset CTD Gene-Chemical Interactions
Description: A benzoate ester that is the methyl ester of salicylic acid. (Chemical Entities of Biological Interest Ontology, CHEBI_31832)
Link: http://ctdbase.org/detail.go?type=chem&acc=C033069
Set type: chemical
Association: gene-chemical associations by manual literature curation
Measurement: association by literature curation

Genes (10):
- CXCL2 (C-X-C motif chemokine ligand 2)
- ESRRG (estrogen related receptor gamma)
- IL1A (interleukin 1 alpha)
- IL6 (interleukin 6)
- NCOA2 (nuclear receptor coactivator 2)
- UGT1A10 (UDP glucuronosyltransferase family 1 member A10)
- UGT1A3 (UDP glucuronosyltransferase family 1 member A3)
- UGT1A6 (UDP glucuronosyltransferase family 1 member A6)
- UGT1A7 (UDP glucuronosyltransferase family 1 member A7)
- UGT1A8 (UDP glucuronosyltransferase family 1 member A8)
